Organism: Homo sapiens
Source: miEAA, GO Annotations indirect mature

microRNAs (69):
hsa-miR-6777-5p, hsa-miR-1273h-5p, hsa-miR-4793-5p, hsa-miR-99a-5p, hsa-miR-7106-5p, hsa-miR-887-5p, hsa-miR-4781-5p, hsa-miR-335-5p, hsa-miR-6788-5p, hsa-miR-10b-5p, hsa-miR-6889-5p, hsa-miR-6779-5p, hsa-miR-6726-5p, hsa-miR-642a-5p, hsa-miR-4302, hsa-miR-7114-5p, hsa-miR-5196-3p, hsa-miR-6828-3p, hsa-miR-920, hsa-miR-2276-5p, hsa-miR-199a-5p, hsa-miR-6847-3p, hsa-miR-644a, hsa-miR-2277-3p, hsa-miR-30b-3p,
hsa-miR-6892-3p, hsa-miR-6827-5p, hsa-miR-4315, hsa-miR-5591-5p, hsa-miR-203a-3p, hsa-miR-1323, hsa-miR-4645-5p, hsa-miR-30c-2-3p, hsa-miR-548o-3p, hsa-miR-6749-3p, hsa-miR-6825-5p, hsa-miR-30c-1-3p, hsa-miR-500a-5p, hsa-miR-6792-3p, hsa-miR-513c-5p, hsa-miR-4749-5p, hsa-miR-3689a-3p, hsa-miR-505-5p, hsa-miR-101-3p, hsa-miR-1276, hsa-miR-514b-5p, hsa-miR-141-5p, hsa-miR-4469, hsa-miR-617, hsa-miR-767-3p,
hsa-miR-6870-3p, hsa-miR-6789-3p, hsa-miR-4474-3p, hsa-miR-199b-5p, hsa-miR-125b-5p, hsa-miR-3689c, hsa-miR-6090, hsa-miR-10a-5p, hsa-miR-134-3p, hsa-miR-4691-5p, hsa-miR-4706, hsa-miR-3689b-3p, hsa-miR-6728-3p, hsa-miR-4300, hsa-miR-6505-3p, hsa-miR-6780a-5p, hsa-miR-6507-5p, hsa-miR-4673, hsa-miR-766-5p

microRNA set: positive regulation of detection of glucose (GO:2000972)
